# Spondylitis, Ankylosing

Organism: Homo sapiens
Source: Harmonizome dataset HuGE Navigator Gene-Phenotype Associations
Set type: phenotype
Association: gene-phenotype associations by automated GWAS curation
Measurement: genetic association by text-mining

Genes (184):
ABCF1, ACE, ADA, ADRB1, ALPL, ANKH, ANO6, ANTXR2, AR, ASPN, ATG16L1, BMP8A, BTNL2, C4A, C4B, CARD8, CARD9, CCL2, CCL7, CCR6, CD14, CD274, CDKAL1, CNOT3, CNTN5,
COL6A1, CTLA4, CYP1A1, CYP2D6, DBP, EDIL3, EEF1DP3, EMSY, ERAP1, ERAP2, FCGR2B, FCRL3, FCRL4, FCRL5, FOXO1, GC, GCKR, GNL1, GSDMB, HAPLN1, HAVCR2, HHAT, HLA-A, HLA-B, HLA-C,
HLA-DPA1, HLA-DPB1, HLA-DQA1, HLA-DQB1, HLA-DRA, HLA-DRB1, HLA-DRB4, HLA-E, HSPA1A, HSPA2, ICOSLG, IKZF3, IL10, IL12B, IL17RA, IL18RAP, IL1A, IL1B, IL1R1, IL1R2, IL1RN, IL23R, IL2RA, IL33, IL36A,
IL36B, IL36G, IL36RN, IL37, IL38, IL4, IL6, INAVA, IRGM, ITLN1, JAK2, JMY, KDM5A, KIF21B, KIR2DL1, KIR2DL2, KIR2DL3, KIR2DL4, KIR2DL5A, KIR2DL5B, KIR2DP1, KIR2DS1, KIR2DS2, KIR2DS3, KIR2DS4,
KIR2DS5, KIR3DL1, KIR3DL2, KIR3DL3, KIR3DP1, KIR3DS1, LAIR2, LRP5, LRRK2, LTA, LTBR, LYRM4, MBL2, MEFV, MICA, MIR182, MIR196A2, MIR27A, MMP2, MMP3, MROH3P, MST1, MSX2, MTHFR, MUC19,
NELL1, NFKB1, NFKBIA, NKX2-3, NLRP1, NLRP3, NOD2, NOS3, ORAI1, ORMDL3, PADI4, PDCD1, PDCD1LG2, PPARGC1B, PRKRA, PRR3, PSMB8, PSMB9, PSMD7, PSTPIP1, PTGER4, PTPN2, PTPN22, PUS10, RGS6,
RUNX3, SCNN1A, SERPINA1, SLC22A23, SNAPC4, SOD2, STAT3, STAT4, TAP1, TAP2, TBKBP1, TGFB1, TIMP1, TLR2, TLR4, TLR8, TLR9, TNF, TNFRSF11A, TNFRSF11B, TNFRSF1A, TNFRSF1B, TNFSF11, TNFSF15, TRADD,
TRAF5, TSHR, TXNDC5, UGT2B17, VDR, VEGFA, VIPR1, ZNF365, ZPBP2
